Transcription factor: sin-3 (Paired amphipathic helix protein sin-3)
Species: Caenorhabditis elegans
Database: TransmiR v3, ChIP-seq

Level 1: binding at a predicted promoter (73):
cel-mir-1819 cel-mir-1824 cel-mir-1828 cel-mir-1829a cel-mir-1829b cel-mir-1829c cel-mir-1830 cel-mir-1832a cel-mir-2 cel-mir-2207 cel-mir-2212 cel-mir-2216 cel-mir-2218a cel-mir-2221 cel-mir-228 cel-mir-231 cel-mir-239a cel-mir-243 cel-mir-246 cel-mir-249 cel-mir-253 cel-mir-254 cel-mir-261 cel-mir-271 cel-mir-2953
cel-mir-34 cel-mir-354 cel-mir-356a cel-mir-356b cel-mir-47 cel-mir-4812 cel-mir-4813 cel-mir-4816 cel-mir-4920 cel-mir-4927 cel-mir-4929 cel-mir-4933 cel-mir-4936 cel-mir-4938 cel-mir-50 cel-mir-51 cel-mir-52 cel-mir-53 cel-mir-5546 cel-mir-5549 cel-mir-5550 cel-mir-5552 cel-mir-5592-2 cel-mir-5595 cel-mir-60
cel-mir-62 cel-mir-71 cel-mir-72 cel-mir-75 cel-mir-78 cel-mir-787 cel-mir-799 cel-mir-800 cel-mir-8186-1 cel-mir-8190 cel-mir-8192 cel-mir-8197 cel-mir-82 cel-mir-8200 cel-mir-8201 cel-mir-8205 cel-mir-8206 cel-mir-8208 cel-mir-8211 cel-mir-8212 cel-mir-84 cel-mir-86 cel-mir-87

Level 2: binding at a promoter supported by high-throughput data (26):
- cel-mir-4934
- cel-mir-54
- cel-mir-74
- cel-mir-40
- cel-mir-41
- cel-mir-8186-2
- cel-mir-64
- cel-mir-229
- cel-mir-73
- cel-mir-39
- cel-mir-55
- cel-mir-2213
- cel-mir-272
- cel-mir-392
- cel-mir-37
- cel-mir-38
- cel-mir-65
- cel-mir-59
- cel-mir-250
- cel-mir-2215
- cel-mir-36
- cel-mir-56
- cel-mir-35
- cel-mir-61
- cel-mir-66
- cel-let-7
